# intermediate stratum of 5BL

Organism: Mus musculus
Source: Enrichr library Allen Brain Atlas
Set type: genes expressed above or below the brain average in a brain structure
Resource: http://www.brain-map.org/

Up-regulated or higher (301):
Prmt3, Slc18a3, Gfus, Pnliprp1, Aspg, Mmp9, Parp16, Rida, Cd48, Arid3a, Enox2, Blmh, Atox1, Iars2, Lpp, Wnt4, Ubd, Plac8, Dsp, Krt16, Prss37, Abraxas2, Chrna1, Mrgprf, Rab30,
Pgghg, Gsdme, Tmem143, Mthfsd, Slc16a10, Eya3, Slc27a3, Lrrc69, Optn, C12ORF65, Entpd6, Tm7sf2, Traf7, Kcnk9, Spsb2, Kif12, Esyt1, Eral1, Arrdc5, Rel, Ttn, Mnat1, Scpep1, Prodh2, Mospd3,
Gstm1, Skp2, Fbxo17, Calhm4, Phox2a, Slc1a7, Dipk1a, Dcun1d1, Adamtsl5, Styxl1, Tbx15, Cyp7a1, Exosc3, Tubb4a, Il36a, Prss22, Ppip5k2, Neurod4, Nox1, Tnni3k, Ccdc51, Calcb, Stat1, Zfp503, Crygs,
Cd69, Echs1, Armcx6, Ttf2, Syt15, Efna4, Klf1, Gcsh, Pgr, Adamtsl2, Fshb, C14ORF119, Edn3, Bcl6b, Plac8l1, Adam28, Fam89b, Nsun4, Wee2, Aspdh, Tyw1, Ttll12, Coq7, Tbxas1, Adamtsl4,
Dbx1, S100b, Spp1, Stk24, Tgfb1i1, Mfsd6l, Glra4, Gjb1, Ythdf2, Ptpru, Rap2c, Agr2, Folr2, Allc, Gsdmd, Abhd11, Usp50, Ccdc116, Kat5, C14ORF80, Opa3, Napsa, Asb9, Entpd3, Il22ra1,
Klhl15, Kdm5d, Zc3hc1, Zkscan6, Relb, Surf6, Rtn2, Kcna10, Tonsl, Rpa2, Pde6b, Hoxb13, Carhsp1, Mkrn1, Snx8, Tmem62, Prr18, T, Slc38a4, Samd3, Ocm, Klhl24, Pld1, Zfp3, S1pr4,
Gja3, Letmd1, Hmox1, Sarm1, Ei24, Nudt7, Ehhadh, Alkbh4, Stk31, Tlcd2, Lrsam1, Rfk, Pigz, Tsc22d4, Ctrc, Pycr3, Slc16a12, Nr1d1, Chd9, C16ORF86, Zcwpw1, Bbox1, Trmt11, Spmap2, Gstm3,
Zfp654, Hsf2bp, E4f1, Or8d4, Usp44, Atic, Shcbp1, Spaca3, Mlana, Cc2d1b, Angpt4, Abcc2, Upf2, Samd11, Rbm4b, Prss42, Cnot6, Prrx2, Sigirr, Prap1, Fanca, Spaca7, Fancm, Axin1, Crbn,
Wnt10b, OR1I1, Ctxn2, Hck, Mcam, Adrb2, ZNF420, Ndufs6, Prrg4, Tars1, Itpkc, Fst, Tmprss12, Exosc4, Rraga, Higd1c, Clrn3, Ghrh, Adgrg2, Cd302, Metap1, Gtf3c6, Adamdec1, Plcd1, Impg1,
Rinl, TAS2R60, Srprb, Gtf3c5, Myc, Trim7, Emilin2, Cysltr2, C1ORF158, Fsip2, Wnt2b, Tbc1d2b, Slc39a14, Btd, Pex14, Slc45a3, Armcx3, Ttc9c, Syce2, Pcyt1b, Pilrb1, Exog, KIAA1324L, Flt1, Msgn1,
Nhlh1, Bpifb1, Nat1, Sgpp2, Gsta3, Ercc5, Spink5, Hmgxb3, Pglyrp2, Stat2, C1ql4, Thumpd1, Acadm, Slc36a4, Nod2, Tmem38b, Tmigd1, Ppih, Sv2c, Sap30l, Pars2, Ano4, Hao1, Aqp9, Pycr2,
Usp39, Lrrc27, Dnajc1, Ptcd2, Upb1, Pask, Ufc1, Atpsckmt, Ddx47, Slc35a3, Smurf1, Cast, Plxna3, Dhrs3, Ube2q2, Mto1, Phospho2, Tmem39a, Ttbk1, Ublcp1, Nodal, Plg, Spryd4, Rpl12, Mospd1,
Steap4

Down-regulated or lower (300):
Acadvl, Actrt2, Adsl, Alas2, Aldob, Alg3, Amotl2, Aph1b, Apold1, Aqp2, Aqp3, Arglu1, Arhgap1, Arid5a, As3mt, Astn1, Atf5, Atp13a1, Atp7a, Axin2, Bcor, Bmp2, Bmp2k, Brd9, Brpf3,
C1ORF112, C1qtnf3, C2ORF49, C2ORF50, C8ORF76, Cacna1g, Calcrl, Camk2a, Capn6, Casp6, Ccdc82, Ccng1, Cdk1, Cebpa, Celf2, Cfi, Chchd4, Clk4, Cnfn, Coch, Col4a3, Commd2, Commd7, Cpne2, Cpsf7,
Ctdsp1, Cxcl14, Cyba, CYP21A2, Cyria, Cytip, Cyyr1, Dbx2, Dcaf12l2, Dclre1a, Ddx5, Disp3, Dlk2, Dsc3, Dscam, Dusp12, E2f2, E2f5, Echdc1, Ednrb, Efcab9, Egfr, Ehd2, Elmo2, Ermap,
Ero1b, Esm1, Fabp7, Fap, Ffar2, Fiz1, Fkbp10, Foxj2, Frat2, Frmd6, Fshr, Gal3st2, Gal3st3, Galr3, Gata5, Gbx1, Gcm2, Gdf6, Gkn2, Gldc, Gnb4, Gpr146, Gpr151, Gpr20, Gpr26,
Gpr33, Gpr35, Grb7, Grk3, Grtp1, H2ac15, Hacl2, Hes5, Hivep2, Hmg20a, Hmgn1, Hoxc12, Hpcal4, Hpdl, Hps1, Htatsf1, Ifitm3, Ifrd2, Igsf9, Il17ra, Il17re, Ilk, Irf5, Itgal, Jund,
Kcne5, Kcnf1, Kcnk18, Kctd12, KIF4A, Klf4, Klf5, Klk10, Klk12, Krt79, Lcmt2, Leng8, Lix1, Lonrf3, Loxl4, Lpcat3, Lsm6, Lzic, Map2k1, Map3k15, Marveld1, Mei1, Mesp1, Mgat5b, Mid1ip1,
Mmd, Mmp14, Morf4l2, Mov10, Mpdz, Mpp7, Mrpl14, Muc15, Mybph, Ndst1, Ndufb11, Npas2, Npy1r, Ntsr2, Nup88, Nwd1, Nxph3, Oip5, Or13a1, Or1l8, Or4d6, Or4e2, Or51b6, Or8i2, Osgep,
P2ry1, P3h3, Pcdhga10, Pcdhga4, Pcdhga5, Pcdhga8, Pcdhgb5, Pcmtd2, Pcsk1, Pdgfc, Pdx1, Pdxp, Plekhg6, Plxnc1, Podnl1, Polr2d, Pou2f2, Pprc1, Pkd1, Prr15l, Prr3, Prrg3, Prss33, Ptpn2, Ptpra,
Qpctl, Qrfpr, Rab21, Rcn1, Reln, Ripor2, Rnf215, Rp1l1, Rpgr, Rpl21, Rs1, Rsph4a, Safb, Saxo2, Scn3a, Scube2, Sdc3, Sdccag8, Sec61a1, Sema3f, Sergef, Sap130, Sfxn1, Sgip1, Shisa7,
Six3, Slc12a1, Slc16a11, Slc17a4, Slc22a6, Slc25a38, Slc26a1, Slc47a1, Slc52a2, Slc66a1, Slc68a1, Slc7a11, Smarca1, Smarcc2, Smpd3, Snx15, Snx33, Sp4, Sprn, Sqor, Srgap1, Srsf1, Srsf11, St14, St8sia6,
Stk32b, Stox2, Strc, Synpr, Syt1, Tac1, Tcp11l2, Polk, Tes, Thbs4, Themis, Thoc1, Ticam2, Tmem119, Tmem91, Tmprss11e, Tnfrsf18, Tnrc18, Tnrc6b, Tom1l1, Tpm3, Tram1, Tram1l1, Trim40, Ttyh1,
Tub, Txn2, Ucma, Uggt2, Unc5c, Unc5d, Unk, Usp24, Vash1, Wasf2, Xbp1, Zbtb37, Zcchc24, Zdhhc6, Zfp14, Zfp41, Zfp422, Zfp551, Zfp593, Zic1, Zmat1, ZNF43, ZNF613, ZNF616, ZNF91
